Organism: Bos taurus
Source: Gene Ontology annotations
Aspect: cellular component
Evidence codes: IEA electronic annotation

Genes annotated directly (1):
- TEPSIN (TEPSIN adaptor related protein complex 4 accessory protein): located in, IEA

Further genes annotated to more specific terms (93):
- COPG2 (COPI coat complex subunit gamma 2)
- ATP6V1E1 (ATPase H+ transporting V1 subunit E1)
- SEC13 (SEC13 homolog, nuclear pore and COPII coat complex component)
- AP2A2 (adaptor related protein complex 2 subunit alpha 2)
- NECAP2 (NECAP endocytosis associated 2)
- ENTHD1 (ENTH domain containing 1)
- AP1G2 (adaptor related protein complex 1 subunit gamma 2)
- SAR1B (secretion associated Ras related GTPase 1B)
- ATP6V1B2 (ATPase H+ transporting V1 subunit B2)
- STON1 (stonin 1)
- SREBF2 (sterol regulatory element binding transcription factor 2)
- CLTB (clathrin light chain B)
- KDELR1 (KDEL endoplasmic reticulum protein retention receptor 1)
- TMED3 (transmembrane p24 trafficking protein 3)
- SLC18A3 (solute carrier family 18 member A3)
- AP1G1 (adaptor related protein complex 1 subunit gamma 1)
- CIDEB (cell death inducing DFFA like effector b)
- SEC31B (SEC31 homolog B, COPII coat complex component)
- ATP6V0D1 (ATPase H+ transporting V0 subunit d1)
- VMA21 (vacuolar ATPase assembly factor VMA21)
- SYNRG (synergin gamma)
- COPG1 (COPI coat complex subunit gamma 1)
- COPZ1 (COPI coat complex subunit zeta 1)
- CLBA1 (clathrin binding box of aftiphilin containing 1)
- COPZ2 (COPI coat complex subunit zeta 2)
- ATP6V1F (ATPase H+ transporting V1 subunit F)
- ATP6V1G2 (ATPase H+ transporting V1 subunit G2)
- COPE (COPI coat complex subunit epsilon)
- SEC16A (SEC16 homolog A, endoplasmic reticulum export factor)
- ATP6AP1 (ATPase H+ transporting accessory protein 1)
- SAR1A (secretion associated Ras related GTPase 1A)
- ATP6V1A (ATPase H+ transporting V1 subunit A)
- DIPK2A (divergent protein kinase domain 2A)
- SEC23A (SEC23 homolog A, COPII coat complex component)
- TBC1D5 (TBC1 domain family member 5)
- SEC24B (SEC24 homolog B, COPII coat complex component)
- CLTC (clathrin heavy chain)
- SEC24D (SEC24 homolog D, COPII coat complex component)
- SEC23B (SEC23 homolog B, COPII coat complex component)
- SLC30A5 (solute carrier family 30 member 5)
- SEC23IP (SEC23 interacting protein)
- COPB1 (COPI coat complex subunit beta 1)
- GOSR2 (golgi SNAP receptor complex member 2)
- TYRP1 (tyrosinase related protein 1)
- ATP6V0A1 (ATPase H+ transporting V0 subunit a1)
- EPS15 (epidermal growth factor receptor pathway substrate 15)
- DENND1A (DENN domain containing 1A)
- VTI1B (vesicle transport through interaction with t-SNAREs 1B)
- AP1M2 (adaptor related protein complex 1 subunit mu 2)
- ARCN1 (archain 1)
- SEC24A (SEC24 homolog A, COPII coat complex component)
- COPA (COPI coat complex subunit alpha)
- SEC16B (SEC16 homolog B, endoplasmic reticulum export factor)
- E1B705
- KDELR2 (KDEL endoplasmic reticulum protein retention receptor 2)
- SEC24C (SEC24 homolog C, COPII coat complex component)
- NECAP1 (NECAP endocytosis associated 1)
- CLINT1 (clathrin interactor 1)
- ATP6V1C1 (ATPase H+ transporting V1 subunit C1)
- ATP6V1D (ATPase H+ transporting V1 subunit D)
- RNASEK (ribonuclease K)
- USO1 (USO1 vesicle transport factor)
- CLTA (clathrin light chain A)
- KLHL12 (kelch like family member 12)
- ATP6V1H (ATPase H+ transporting V1 subunit H)
- SEC31A (SEC31 homolog A, COPII coat complex component)
- ADCY8 (adenylate cyclase 8)
- AP3B1 (adaptor related protein complex 3 subunit beta 1)
- EPN1 (epsin 1)
- SREBF1 (sterol regulatory element binding transcription factor 1)
- ATP6V0E2 (ATPase H+ transporting V0 subunit e2)
- STX17 (syntaxin 17)
- AP1M1 (adaptor related protein complex 1 subunit mu 1)
- AP4B1 (adaptor related protein complex 4 subunit beta 1)
- AP1S3 (adaptor related protein complex 1 subunit sigma 3)
- F1MHU6
- AP1S1 (adaptor related protein complex 1 subunit sigma 1)
- KDELR3 (KDEL endoplasmic reticulum protein retention receptor 3)
- AP2B1 (adaptor related protein complex 2 subunit beta 1)
- AP1S2 (adaptor related protein complex 1 subunit sigma 2)
- SCAP (SREBF chaperone)
- REEP6 (receptor accessory protein 6)
- PDCD6 (programmed cell death 6)
- DBNL (drebrin like)
- COPB2 (COPI coat complex subunit beta 2)
- ATP6V0B (ATPase H+ transporting V0 subunit b)
- ATP6V0C (ATPase H+ transporting V0 subunit c)
- ATP6AP2 (ATPase H+ transporting accessory protein 2)
- AP3B2 (adaptor related protein complex 3 subunit beta 2)
- SCYL1 (SCY1 like pseudokinase 1)
- AP2M1 (adaptor related protein complex 2 subunit mu 1)
- PEF1 (penta-EF-hand domain containing 1)
- AP2S1 (adaptor related protein complex 2 subunit sigma 1)

GO term: coated vesicle membrane
The lipid bilayer surrounding a coated vesicle.
Identifier: GO:0030662
Parent terms: is a cytoplasmic vesicle membrane; is a bounding membrane of organelle; part of coated vesicle
Child terms with annotated genes: ER to Golgi transport vesicle membrane (27); vesicle coat (50); COPI-coated vesicle membrane (15); clathrin-coated vesicle membrane (51)
